monocyte chemotaxis (GO:0002548)
Danio rerio, FishEnrichr library GO Biological Process 2018

Set type: genes annotated to a Gene Ontology biological process

Genes (18):
ccl19a, ccl19b, ccl20a, ccl20b, ccl25a, ccl25b, ccl32a, ccl34b, ccl35, ccl36, ccl38, ccl38a, ccl39.6, ccl44, cxcl32b, LOC100002392, LOC101884623, xcl32a
